transferase activity
Dictyostelium discoideum, Gene Ontology annotations

Catalysis of the transfer of a group, e.g. a methyl group, glycosyl group, acyl group, phosphorus-containing, or other groups, from one compound (generally regarded as the donor) to another compound (generally regarded as the acceptor). Transferase is the systematic name for any enzyme of EC class 2.

Identifier: GO:0016740
Parent terms: is a catalytic activity
Child terms with annotated genes: transferase activity, transferring one-carbon groups (179); transketolase or transaldolase activity (4); acyltransferase activity (400); glycosyltransferase activity (102); transferase activity, transferring alkyl or aryl (other than methyl) groups (67); transferase activity, transferring nitrogenous groups (17); transferase activity, transferring phosphorus-containing groups (614); transferase activity, transferring sulphur-containing groups (22); selenotransferase activity (1); molybdopterin molybdotransferase activity (1); microtubule plus end polymerase activity (2); THPH synthase activity (1); tRNA 5-taurinomethyluridine synthase activity (1)
Aspect: molecular function
Further genes annotated only to more specific terms: 1175
Evidence codes: IEA electronic annotation; ISS sequence or structural similarity

Genes annotated directly (1):
- dph5 (diphthamide biosynthesis protein 5): enables, ISS

Genes annotated directly: enables, IEA (235):
adprt1A, adprt1B, adprt2, adprt3, adprt4, argB, cdk9-1, cdk9-2, DDB_G0267210, DDB_G0267212, DDB_G0267240, DDB_G0267304, DDB_G0267326, DDB_G0267338, DDB_G0267342, DDB_G0267356, DDB_G0267362, DDB_G0267366, DDB_G0267780, DDB_G0267822, DDB_G0267880, DDB_G0268340, DDB_G0268508, DDB_G0268524, DDB_G0268580,
DDB_G0268608, DDB_G0268944, DDB_G0269036, DDB_G0269056, DDB_G0269098, DDB_G0269266, DDB_G0270458, DDB_G0270464, DDB_G0270558, DDB_G0270650, DDB_G0270770, DDB_G0270792, DDB_G0270852, DDB_G0270860, DDB_G0270886, DDB_G0270950, DDB_G0270954, DDB_G0271018, DDB_G0271268, DDB_G0271452, DDB_G0271470, DDB_G0271726, DDB_G0271854, DDB_G0272290, DDB_G0272400,
DDB_G0272424, DDB_G0272638, DDB_G0273327, DDB_G0273331, DDB_G0273345, DDB_G0273761, DDB_G0273859, DDB_G0273879, DDB_G0274067, DDB_G0274753, DDB_G0274837, DDB_G0274879, DDB_G0275221, DDB_G0275943, DDB_G0275961, DDB_G0275963, DDB_G0275987, DDB_G0275989, DDB_G0275991, DDB_G0275993, DDB_G0276021, DDB_G0276117, DDB_G0276171, DDB_G0276197, DDB_G0276313,
DDB_G0276387, DDB_G0276981, DDB_G0276983, DDB_G0277365, DDB_G0277521, DDB_G0277537, DDB_G0277711, DDB_G0279055, DDB_G0279127, DDB_G0279389, DDB_G0279691, DDB_G0279747, DDB_G0279851, DDB_G0280011, DDB_G0280031, DDB_G0280091, DDB_G0280265, DDB_G0280377, DDB_G0280521, DDB_G0280813, DDB_G0281283, DDB_G0281297, DDB_G0281455, DDB_G0281491, DDB_G0281535,
DDB_G0281941, DDB_G0282753, DDB_G0282797, DDB_G0283545, DDB_G0284373, DDB_G0284375, DDB_G0284453, DDB_G0284599, DDB_G0285013, DDB_G0285089, DDB_G0285305, DDB_G0285317, DDB_G0285325, DDB_G0285525, DDB_G0285605, DDB_G0285831, DDB_G0285835, DDB_G0285841, DDB_G0286115, DDB_G0286283, DDB_G0286479, DDB_G0286547, DDB_G0286613, DDB_G0286823, DDB_G0286871,
DDB_G0286929, DDB_G0287077, DDB_G0287079, DDB_G0287305, DDB_G0287309, DDB_G0287501, DDB_G0288069, DDB_G0288865, DDB_G0288981, DDB_G0289107, DDB_G0289141, DDB_G0289581, DDB_G0289805, DDB_G0290449, DDB_G0291167, DDB_G0291223, DDB_G0291370, DDB_G0291538, DDB_G0291620, DDB_G0291878, DDB_G0291884, DDB_G0291940, DDB_G0291958, DDB_G0291964, DDB_G0292006,
DDB_G0292012, DDB_G0292060, DDB_G0292190, DDB_G0292260, DDB_G0292338, DDB_G0292372, DDB_G0292452, DDB_G0292796, DDB_G0293062, DDB_G0293152, DDB_G0293350, DDB_G0293490, DDB_G0293514, DDB_G0293630, DDB_G0293764, DDB_G0293818, DDB_G0293918, DDB_G0293964, DDB_G0294180, DDB_G0294236, DDB_G0294320, DDB_G0294338, DDB_G0294346, DDB_G0295843, ftcd,
gcn5, glk, hemA, mpgB, mrpl2, nat13, nek4, pARTf, pARTg, pigN, pikF, pikG, pikH, PIPkinA, pks10, pks13, pks14, pks15, pks16, pks17, pks18, pks19, pks2, pks21, pks22,
pks23, pks24, pks25, pks26, pks27, pks28, pks29, pks3, pks30, pks31, pks32, pks33, pks34, pks35, pks36, pks38, pks39, pks40, pks41, pks42, pks44, pks45, pks5, pks6, pks7,
pks8, pks9, rpkA, sepsecs, sgkC, sgkD, sptB, stlA, stlB, trmu
